PD095886
Homo sapiens, Probes & Drugs

Targets (4):
- KDM4E (lysine demethylase 4E): biochemical pActivity 4.5
- MAPT (microtubule associated protein tau): biochemical pActivity 4.55
- RORC (RAR related orphan receptor C): biochemical pActivity 4.45
- SKA: biochemical pActivity 5.51
